Organism: Sus scrofa
Source: Gene Ontology annotations
Aspect: molecular function
Evidence codes: IBA biological aspect of ancestor; IEA electronic annotation

Genes annotated directly (3):
- CDYL (chromodomain Y like): enables, IBA
- HDGFL2 (HDGF like 2): enables, IBA; IEA
- TAF7 (TATA-box binding protein associated factor 7): contributes to, IEA

Genes annotated directly: enables, IEA (4):
CBX4, CDYL2, CHD5, LRWD1

GO term: histone H3K27me3 reader activity
A histone reader that recognizes a histone H3 trimethylated at lysine 27.
Identifier: GO:0061628
Parent terms: is a histone H3 reader activity
